Disease: pulmonary edema
Species: Xenopus tropicalis
Database: Alliance of Genome Resources disease annotations
Description: A respiratory failure that is characterized by the accumulation of fluid in the lung tissues causing disturbance of the gas exchange that may lead to respiratory failure.
Identifier: DOID:11396
Synonyms: Pulmonary Edemas; Wet Lung; Wet Lungs
Parent terms: is a respiratory failure
Evidence codes: IEA electronic annotation

Associated genes (13):
- vegfb (vascular endothelial growth factor B): implicated via orthology, IEA based on Vegfa (Rno)
- nos3 (nitric oxide synthase 3): marker via orthology, IEA based on Nos3 (Rno)
- sgms1 (sphingomyelin synthase 1): marker via orthology, IEA based on Sgms1 (Rno)
- ada (adenosine deaminase): implicated via orthology, IEA based on Ada (Rno)
- alox5 (arachidonate 5-lipoxygenase): implicated via orthology, IEA based on Alox5 (Rno)
- adrb2 (adrenoceptor beta 2): implicated via orthology, IEA based on ADRB2 (Hsa), Adrb2 (Rno)
- tnf (tumor necrosis factor): marker via orthology, IEA based on TNF (Hsa)
- vegfa (vascular endothelial growth factor A): implicated via orthology, IEA based on Vegfa (Rno)
- nos2 (nitric oxide synthase 2): marker via orthology, IEA based on Nos2 (Rno)
- tgfb1 (transforming growth factor beta 1): marker via orthology, IEA based on TGFB1 (Hsa)
- sftpa (surfactant, pulmonary-associated protein A): implicated via orthology, IEA based on SFTPA1 (Hsa)
- agt (angiotensinogen): implicated via orthology, IEA based on AGT (Hsa)
- ada.2 (adenosine deaminase, gene 2): implicated via orthology, IEA based on Ada (Rno)
